calcium-release channel activity
Homo sapiens, miEAA, miRPathDB GO Molecular function mature

microRNAs (2):
- hsa-miR-6835-3p
- hsa-miR-196b-5p
